BRCA1-A complex
Homo sapiens, miEAA, miRPathDB GO Cellular component mature

microRNAs (1):
hsa-miR-193b-3p
